Organism: Homo sapiens
Source: ChEA3 tissue library, all tissues
Content: genes co-expressed with the factor in samples of this tissue

Co-expressed genes (300):
IKZF1, NLRC5, AKNA, ARHGEF1, CYTH1, TMC8, SUN2, ARHGAP45, GVINP1, TCF7, CARD11, ZAP70, RASA3, RASGRP2, WIPF1, CCDC88C, PIK3CD, KLF13, PTPRC, ARHGAP30, CARMIL2, TMC6, ITGAL, CD6, PRKCH,
DOCK8, ATM, RBL2, CTB-133G6.1, RASAL3, CD3E, ITK, RIPOR2, SLFN5, NLRC3, CD5, BTN3A1, CDC42SE1, DGKA, RASSF5, CD247, CORO1A, EVL, RNF213, STK4, DOCK2, PSD4, KLF2, HLA-E, NLRP1,
FMNL1, CYLD, SPOCK2, MLLT6, IL16, TRAF3IP3, AC013264.1, IL7R, ADCY7, JAK3, BTN3A3, PIK3IP1, CSK, TXNIP, TBC1D10C, PACS1, KDM2A, P2RY8, CD28, DENND1C, CTD-2207O23.3, GRK2, TRAPPC10, ARHGEF18, GIMAP1-GIMAP5,
HCLS1, STAT6, DOCK10, HLA-B, CCDC88B, STK38, TAGAP, LEF1, FYB1, STAT5B, HLA-A, ATP8B2, ARHGAP4, IL4R, FGD3, EEIG1, SEPTIN9, LCP1, CHMP7, SSH2, ACAP1, STK10, IL10RA, SMAP2, GIMAP6,
MBNL1, MYO1G, TRANK1, HECA, LRCH4, SEMA4D, GRK6, ITPKB, DEF6, ATP2A3, FCMR, NOP53, GIMAP5, GIMAP4, GIMAP8, GIMAP1, JADE2, SIPA1, EML3, MYH9, TLN1, ARHGAP25, INPP4A, DOCK11, PLCB2,
TMEM63A, IKZF3, ADGRE5, CD7, GPSM3, SORL1, RNF166, RUNX3, NBEAL2, JAK1, TGFB1, LIMD2, E2F3P1, FAM53B, RP11-686D22.10, NCKAP1L, TEP1, DENND2D, AKAP13, APBB1IP, GMIP, PGGHG, FAM78A, PLEKHA2, UBASH3A,
ABCA7, SH3BP1, TAP1, MSN, GRAPL, C11orf21, WAS, CCDC69, SYNE3, LDLRAP1, ARHGAP9, XPO6, BCL11B, TYK2, MAP4K1, SEPTIN1, DENND4B, SELPLG, ISY1-RAB43, SMCHD1, SLC7A6, AHNAK, SAMHD1, SASH3, RASSF3,
MAP3K3, PBXIP1, CD48, PSTPIP1, SLC12A6, RASGRP1, LRRC8C, LCP2, SF1, MOB3A, HDAC7, PPP1R18, MARF1, BTG1, CHD3, CD37, RAPGEF1, DGKD, BCL2, GNAI2, RAC2, HIVEP2, MYO9B, MCL1, RNF44,
MAP3K1, FAM107B, RIN3, SETD1B, ARAP1, RGS14, PCED1B, RCSD1, INPP5D, PPP1R16B, ARHGAP27, DIAPH1, FNBP1, CYTIP, PTPN6, GPR174, RAB43, DDX17, IPCEF1, PIK3R5, EPB41, PPM1M, IL17RA, WDR82, ELF4,
IRF1, PTK2B, EHBP1L1, TNFRSF14, LNPEP, RP11-488L18.4, SLAMF6, TLDC2, CYFIP2, LENG8, NIN, RESF1, TRIM22, LBH, ABHD17A, PBX2, BCL9L, NFATC2, CORO7, PKN1, GZMM, SP140, THEMIS, OGT, CD53,
CASP8, TGFBR2, EVI2B, JAML, CCND3, CDC25B, PPP6R1, RP11-1094M14.8, HLA-C, CCR12P, GBP2, SIGIRR, PDE7A, MYO1F, KIAA0040, PREX1, TRAPPC14, LSP1, FLI1, LFNG, NUP210, CRTC2, SMCR8, FGR, CD4,
ARL4C, VAV1, COTL1, CDKN1B, PAG1, APOL6, UNC13D, CTDSP1, S1PR1, DYRK2, KDM7A, PARVG, PTPRJ, STARD5, LAPTM5, TBC1D2B, ACTR2, DPEP2, TPT1, PLCG1, CYTH4, PARP8, PRKD2, ANKRD44, HAPLN3

Transcription factor: ETS1 (ETS proto-oncogene 1, transcription factor)
